Organism: Danio rerio
Source: Gene Ontology annotations
Aspect: biological process
Evidence codes: IDA direct assay

Genes annotated directly (1):
- cyp17a1 (cytochrome P450 family 17 subfamily A member 1): acts upstream of or within, IDA PMID:25533464

GO term: androst-4-ene-3,17-dione biosynthetic process
The chemical reactions and pathways resulting in the formation of androst-4-ene-3,17-dione.
Identifier: GO:1903449
Synonyms: androst-4-ene-3,17-dione anabolism; androst-4-ene-3,17-dione biosynthesis; androst-4-ene-3,17-dione formation; androst-4-ene-3,17-dione synthesis; androstenedione biosynthetic process
Parent terms: is a steroid biosynthetic process; is a ketone biosynthetic process; is a olefinic compound biosynthetic process
